Organism: Homo sapiens
Source: Harmonizome dataset InterPro Predicted Protein Domain Annotations
Set type: protein domain
Association: protein-protein domain associations by sequence similarity to domain signatures
Measurement: association by computational motif search

Genes (24):
- EPB41 (erythrocyte membrane protein band 4.1)
- EPB41L1 (erythrocyte membrane protein band 4.1 like 1)
- EPB41L2 (erythrocyte membrane protein band 4.1 like 2)
- EPB41L3 (erythrocyte membrane protein band 4.1 like 3)
- EPB41L4A (erythrocyte membrane protein band 4.1 like 4A)
- EPB41L4B (erythrocyte membrane protein band 4.1 like 4B)
- EPB41L5 (erythrocyte membrane protein band 4.1 like 5)
- EZR (ezrin)
- FARP1 (FERM, ARH/RhoGEF and pleckstrin domain protein 1)
- FARP2 (FERM, ARH/RhoGEF and pleckstrin domain protein 2)
- FRMD3 (FERM domain containing 3)
- FRMD4A (FERM domain containing 4A)
- FRMD4B (FERM domain containing 4B)
- FRMD5 (FERM domain containing 5)
- FRMD7 (FERM domain containing 7)
- MSN (moesin)
- NF2 (NF2, moesin-ezrin-radixin like (MERLIN) tumor suppressor)
- PTPN14 (protein tyrosine phosphatase non-receptor type 14)
- PTPN21 (protein tyrosine phosphatase non-receptor type 21)
- PTPN3 (protein tyrosine phosphatase non-receptor type 3)
- PTPN4 (protein tyrosine phosphatase non-receptor type 4)
- RDX (radixin)
- TLN1 (talin 1)
- TLN2 (talin 2)

Set: FERM conserved site
Link: https://www.ebi.ac.uk/interpro/entry/IPR019747
